# lnc-ob1 (lncRNA osteoblastogenesis associated 1)

Organism: Homo sapiens
Source: LncTarD

Positively regulated targets (1):
- SP7 (Sp7 transcription factor): Osteoporosis, DNA methylation, bone formation(+); PMID 32694877
